# ZNF432 (zinc finger protein 432)

Organism: Homo sapiens
Source: ChEA3 tissue library, all tissues
Content: genes co-expressed with the factor in samples of this tissue

Co-expressed genes (300):
NANOGP2 MED28P1 HSD3BP5 CCDC198 RPS20P21 RP11-33B1.1 ODAD2P1 UNC80 DMAC1P1 KRR1P1 AL022397.1 PKD2L2 CABCOCO1 NOXRED1 ID2 SLC25A16 PDE6A GABPB2 ZNF471 AC068657.2 LCLAT1 DRC9 TCF23 ZBTB8B ZNF37BP
HCAR1 RP3-425C14.6 ZNF793 PHACTR4 ZNF713 CCDC90B DUSP16 BLTP3B OLA1P3 ARL1 TMC2 P2RX5-TAX1BP3 WDR55 AP006285.1 AP006285.2 TPCN2 CXXC4 ZDHHC21 LINC02210 RPL5P20 IZUMO2 RP11-40C6.2 TMEM213 POU5F2 ZNF626
ZNF675 ZNF132 EIF1P2 ZNF85 TRAPPC2 ZBTB25 RP4-701O16.5 OR7D2 PPP5D1P ZNF674 RP11-153M7.3 CATSPER2 SETD2 YWHAQP5 ZNF124 CYP3A43 RP11-648O15.1 GRM6 EFCAB5 ODF2L ZNG1F RP5-1000K24.2 RP4-673D20.3 AP4S1 SLC25A40
FAM227A C2orf81 C2orf92 ZNF714 CA5A RNF2 SETBP1 KCNG4 RAB6C-AS1 GDF5-AS1 ZNF264 SPACA6 RPL12P20 ORC4 ANKDD1B RP11-307A17.2 STPG1 LHFPL5 CEP135 ASB3 TMEM106B ZNF804B CATSPERB RUFY2 IFT22
GPRASP1 DNAJC24 USHBP1 NPFFR1 LLPH ZNF99 C4orf36 GSTT4 SLC36A2 PEX2 C1orf167 DOCK8-AS1 KIF21A RILPL1 HYPK MRPL42 N4BP2L2 ZNF442 PKD1L2 RP11-15G8.1 ATRX RP11-169L17.3 ZNF843 CTC-326K19.6 ZNG1E
RP11-570L14.1 TEX9 NPHP1 CTC-281F24.3 DNAJC18 SCAI C9orf85 SLC25A5P4 ARL17B PAAF1 KCNMB2 NOS2P3 SMIM10L2A SLC9A4 HTN1 TRIM73 MYCBPAP CPA6 LRMDA TTC8 MPV17L NDUFAB1P1 CFAP69 TCEAL7 ZNF347
ZNF8 TMEM67 KCNV1 VWA5B1 STRC RP11-386I23.1 FBXO48 PCDHA4 ZNF527 AS3MT BNIP3P37 ICA1L LIN7C PAK3 INTU ZBTB8A ZNF382 RP11-266I3.1 ZNF891 ZDHHC15 ZNF584 ZNF665 RP5-859M6.1 RP11-455G16.1 ZNF620
PCDHB1 CA5B ZNF619 RP3-340H11.2 FOXL2NB C17orf75 FRMPD3 PCDHA9 ZNF160 TOGARAM2 C20orf144 PRSS27 LRIG2 ABHD1 RP5-961K14.2 PSMC1P4 RP11-111M22.2 ZNF37A ZNF677 TMEM105 CYSLTR1 CTD-2547L16.3 HYCC2 RPAP2 ENPP5
FNBP1P1 CRX SIGLEC8 WTIP CCDC122 XPNPEP3 TSLIG3C HNRNPA1P17 RP11-347C12.3 NIM1K ARHGAP28 METTL2B BNIP1 TRMT10B TEX35 ZNF587 CMC2 C3orf70 STMND1 GTF2IP7 WDPCP RP5-1198O20.5 TCTN1 HDIP1 PPIL4
ZNF431 TRIM52 HSD3BP4 GGNBP1 NOTO AC016712.1 AC004938.5 MRPS33 RP11-286N22.8 CDKL5 RP11-430C7.2 ASPA FBXW10 RP11-359H18.2 CA6 NAT16 REL RBM43 ZNF841 F2RL3 SERPINI2 SEC14L6 ZNF320 CCNB3P1 DZANK1
IL40 MAP1B SLC35E3 MPLKIP LRCH3 MIPOL1 EFCAB12 MDM4 EPB41L4A GPALPP1 ZNF829 RP11-543B16.1 MRPL30P1 ATP1A4 DAND5 ZNG1A CFAP97D1 IGHV3-48 CNEP1R1 SHISA9 LA16C-431H6.6 FGF13 PABIR3 SSC4D SPATA6L
HNRNPA1P54 KBTBD8 PDZD7 DISP2 CRPPA RBBP6 SRGAP3 PCDHB13 ZNF286B ANKRD36 SNRPEP3 TPH2 GSDMA ZNF70 SUZ12P1 EPHA10 AOX3P FBXO25 DMC1 NCMAP ANKRD20A5P PRR19 DMAC2L TAF1L MBD5
